# e3

Organism: Caenorhabditis elegans
Source: Alliance of Genome Resources curated wild-type expression

pharyngeal epithelial cell, type 3.

Genes expressed here (3):
- ceh-34 (Homeobox protein ceh-34): (Nematoda Life Stage, in situ reporter) PMID:20713707
- cyp-33E2 (CYtochrome P450 family): (Nematoda Life Stage, in situ reporter) PMID:21309752
- prdx-2 (Peroxiredoxin prdx-2): (Nematoda Life Stage, in situ reporter) PMID:25640076

Further genes annotated to more specific terms (1):
- his-9 (Histone H3)

Identifier: WBbt:0003714
Parent terms: is a pharyngeal epithelial cell; part of procorpus
Child terms with annotated genes: e3D (1)
